# G1/S transition of mitotic cell cycle

Organism: Sus scrofa
Source: Gene Ontology annotations
Aspect: biological process
Evidence codes: IBA biological aspect of ancestor; IEA electronic annotation; ISS sequence or structural similarity

The mitotic cell cycle transition by which a cell in G1 commits to S phase. The process begins with the build up of G1 cyclin-dependent kinase (G1 CDK), resulting in the activation of transcription of G1 cyclins. The process ends with the positive feedback of the G1 cyclins on the G1 CDK which commits the cell to S phase, in which DNA replication is initiated.

Genes annotated directly (2):
- MYC (MYC proto-oncogene, bHLH transcription factor): involved in, IEA; ISS
- USP37 (ubiquitin specific peptidase 37): involved in, IBA; IEA; ISS

Genes annotated directly: involved in, IBA; IEA (5):
CACUL1, CCND1, CCND2, LATS2, SPDYA

Genes annotated directly: involved in, IBA (18):
- CCNJL (cyclin J like)
- LOC110259300
- CCNP (cyclin P)
- CCNA1 (cyclin A1)
- CCNE1 (cyclin E1)
- CCNE2 (cyclin E2)
- RGS22 (regulator of G protein signaling 22)
- CCND3 (cyclin D3)
- CCNF (cyclin F)
- LATS1 (large tumor suppressor kinase 1)
- F1RTE2
- PPP6C (protein phosphatase 6 catalytic subunit)
- CCNO (cyclin O)
- GPR132 (G protein-coupled receptor 132)
- F1RJV0
- CCNB3 (cyclin B3)
- CCNI (cyclin I)
- CCNG2 (cyclin G2)

Genes annotated directly: involved in, IEA (13):
- PIM2 (Pim-2 proto-oncogene, serine/threonine kinase)
- POLE (DNA polymerase epsilon, catalytic subunit)
- CDK1 (cyclin dependent kinase 1)
- SKP2 (S-phase kinase associated protein 2)
- PHF8 (PHD finger protein 8)
- RPS6KB1 (ribosomal protein S6 kinase B1)
- HINFP (histone H4 transcription factor)
- CDK4 (cyclin dependent kinase 4)
- PLK3 (polo like kinase 3)
- TRIM71 (tripartite motif containing 71)
- E2F3 (E2F transcription factor 3)
- RCC1 (regulator of chromosome condensation 1)
- ACVR1B (activin A receptor type 1B)

Identifier: GO:0000082
Parent terms: is a mitotic cell cycle phase transition; is a cell cycle G1/S phase transition
